Hypertelorism (part 2 of 3)
Homo sapiens, Human Phenotype Ontology gene annotations

Interpupillary distance more than 2 SD above the mean (alternatively, the appearance of an increased interpupillary distance or widely spaced eyes).

Identifier: HP:0000316
Synonyms: Excessive orbital separation; Increased distance between eye sockets; Increased distance between eyes; Increased interpupillary distance; Ocular hypertelorism; Wide-set eyes
Parent terms: is a Abnormality of globe location

Genes with this phenotype in their diseases, continued:
- UHRF1: ICF syndrome (ORPHA:2268, occasional)
- SCAPER: Bardet-Biedl syndrome (ORPHA:110, occasional)
- KCNK3: developmental delay with sleep apnea (OMIM:621402, 2/2)
- LETM1: Wolf-Hirschhorn syndrome (OMIM:194190, frequent); Wolf-Hirschhorn syndrome (ORPHA:280, very frequent)
- LRP5: Osteosclerosis-developmental delay-craniosynostosis syndrome (ORPHA:178377, very frequent)
- TMEM237: Meckel syndrome (ORPHA:564, frequent); Joubert syndrome 14 (OMIM:614424)
- PRMT7: Short stature-brachydactyly-obesity-global developmental delay syndrome (ORPHA:464288, frequent); short stature-brachydactyly-obesity-global developmental delay syndrome (OMIM:617157, 1/6)
- ITCH: syndromic multisystem autoimmune disease due to ITCH deficiency (OMIM:613385, 1/1)
- SLC32A1: developmental and epileptic encephalopathy 114 (OMIM:620774, 1/4)
- FLCN: Potocki-Lupski syndrome (OMIM:610883)
- GNS: mucopolysaccharidosis type 3D (OMIM:252940, 1/1)
- NSMF: Normosmic congenital hypogonadotropic hypogonadism (ORPHA:432, occasional)
- SALL4: Acro-renal-ocular syndrome (ORPHA:959, occasional); Duane-radial ray syndrome (OMIM:607323)
- BBS7: Bardet-Biedl syndrome (ORPHA:110, occasional); Bardet-Biedl syndrome 7 (OMIM:615984, 2/2)
- GJA8: chromosome 1q21.1 deletion syndrome (OMIM:612474, 1/21)
- ZMPSTE24: Restrictive dermopathy (ORPHA:1662, very frequent); restrictive dermopathy 1 (OMIM:275210, 7/7)
- SDCCAG8: Bardet-Biedl syndrome (ORPHA:110, occasional)
- VPS51: pontocerebellar hypoplasia, type 13 (OMIM:618606)
- INSR: Donohue syndrome (ORPHA:508, occasional)
- RECQL4: Baller-Gerold syndrome (OMIM:218600); Rothmund-Thomson syndrome type 2 (OMIM:268400, 3/3); Baller-Gerold syndrome (ORPHA:1225, occasional)
- MICU1: proximal myopathy with extrapyramidal signs (OMIM:615673, 1/1)
- RPS20: Diamond-Blackfan anemia (ORPHA:124, very rare)
- COL25A1: Neurogenic arthrogryposis multiplex congenita (ORPHA:1143, occasional)
- TONSL: spondyloepimetaphyseal dysplasia, sponastrime type (OMIM:271510)
- HNRNPC: intellectual developmental disorder, autosomal dominant 74 (OMIM:620688, 2/13)
- MOCS2: sulfite oxidase deficiency due to molybdenum cofactor deficiency type B1 (OMIM:252160)
- WNK3: Prieto syndrome (OMIM:309610)
- WSB2: Luo-Agrawal neurodevelopmental syndrome (OMIM:621552, 1/4)
- PHIP: PHIP-related behavioral problems-intellectual disability-obesity-dysmorphic features syndrome (ORPHA:589905, frequent); PHIP-related behavioral problems-intellectual disability-obesity-dysmorphic features syndrome (OMIM:617991)
- TRIP12: Clark-Baraitser syndrome (OMIM:617752, 2/16)
- CAPRIN1: neurodevelopmental disorder with language impairment, autism, and attention deficit-hyperactivity disorder (OMIM:620782, 1/12)
- RYR1: Benign Samaritan congenital myopathy (ORPHA:324581, very frequent); King Denborough syndrome (OMIM:619542, 3/4)
- NARS1: neurodevelopmental disorder with microcephaly, impaired language, epilepsy, and gait abnormalities (OMIM:619092, 1/8)
- TAOK1: developmental delay with or without intellectual impairment or behavioral abnormalities (OMIM:619575, 1/8)
- TBCB: neurodevelopmental disorder with behavioral abnormalities and childhood-onset spastic paraplegia (OMIM:621382, 2/8)
- KNSTRN: Roifman-Chitayat Syndrome (OMIM:613328); Combined immunodeficiency with facio-oculo-skeletal anomalies (ORPHA:221139, frequent)
- INTS8: neurodevelopmental disorder with cerebellar hypoplasia and spasticity (OMIM:618572, 2/3)
- KBTBD13: Childhood-onset nemaline myopathy (ORPHA:171439, occasional)
- MED13: intellectual developmental disorder 61 (OMIM:618009)
- CTBP1 (C-terminal binding protein 1): Wolf-Hirschhorn syndrome (OMIM:194190, frequent); Wolf-Hirschhorn syndrome (ORPHA:280, very frequent)
- TPM2: Childhood-onset nemaline myopathy (ORPHA:171439, occasional)
- CCDC22: Ritscher-Schinzel syndrome 2 (OMIM:300963, 14/14); 3C syndrome (ORPHA:7, very frequent)
- TBCK: hypotonia, infantile, with psychomotor retardation and characteristic facies 3 (OMIM:616900, 1/2)
- CHD4: Sifrim-Hitz-Weiss syndrome (OMIM:617159)
- OGT (O-linked N-acetylglucosamine (GlcNAc) transferase): intellectual developmental disorder, X-linked 106 (OMIM:300997, 2/2)
- ATP6V1A: autosomal recessive cutis laxa type 2D (OMIM:617403, 2/3); Autosomal recessive cutis laxa type 2, classic type (ORPHA:357074, very frequent)
- FOXE3: Familial thoracic aortic aneurysm and aortic dissection (ORPHA:91387, occasional)
- SCNM1: orofaciodigital syndrome 19 (OMIM:620107, 2/4)
- NOTCH2: acroosteolysis dominant type (OMIM:102500, 9/9); Hajdu-Cheney syndrome (ORPHA:955, very frequent)
- POLR1D: Treacher-Collins syndrome (ORPHA:861, occasional)
- SLC18A3: Fetal akinesia deformation sequence (ORPHA:994, frequent)
- DCHS1: Cerebrofacioarticular syndrome (ORPHA:314679, occasional); van Maldergem syndrome 1 (OMIM:601390)
- FANCC: Fanconi anemia (ORPHA:84, occasional)
- ALX1: frontonasal dysplasia - severe microphthalmia - severe facial clefting syndrome (OMIM:613456, 3/3); Frontonasal dysplasia-severe microphthalmia-severe facial clefting syndrome (ORPHA:306542, frequent)
- C12orf57: temtamy syndrome (OMIM:218340)
- GRIP1: Fraser syndrome (ORPHA:2052, frequent)
- KCNJ5: Andersen-Tawil syndrome (ORPHA:37553, occasional)
- PSMD12: 17q24.2 microdeletion syndrome (ORPHA:529962, frequent); Stankiewicz-Isidor syndrome (OMIM:617516, 5/7)
- BBS1 (Bardet-Biedl syndrome 1): Bardet-Biedl syndrome (ORPHA:110, occasional)
- LTBP3: Geleophysic dysplasia (ORPHA:2623, occasional)
- ELFN1: Dursun-Ozgul neurodevelopmental syndrome (OMIM:621344, 1/1)
- EXOC2: neurodevelopmental disorder with dysmorphic facies and cerebellar hypoplasia (OMIM:619306, 2/3)
- PAN2: developmental delay with variable cardiac and renal congenital anomalies and dysmorphic facies (OMIM:621384, 3/5)
- PRKAR1A: Acrodysostosis 1 with or without hormone resistance (OMIM:101800); Acrodysostosis (ORPHA:950, frequent)
- NGLY1: congenital disorder of deglycosylation 1 (OMIM:615273, 1/2)
- DHRS3: craniosynostosis-scoliosis syndrome (OMIM:621499, 4/9)
- RPL18: Diamond-Blackfan anemia (ORPHA:124, very rare)
- UBR7: Li-Campeau syndrome (OMIM:619189, 4/7)
- SGSM3: autosomal recessive intellectual developmental disorder 84 (OMIM:620401, 1/13)
- FANCM: Fanconi anemia (ORPHA:84, occasional)
- MAPK1: Noonan syndrome 13 (OMIM:619087, 5/7)
- HDAC8 (histone deacetylase 8): Cornelia de Lange syndrome 5 (OMIM:300882)
- FANCD2: Fanconi anemia (ORPHA:84, occasional); Fanconi anemia complementation group D2 (OMIM:227646, 1/29)
- UBAP2L (ubiquitin associated protein 2 like): neurodevelopmental disorder with impaired language, behavioral abnormalities, and dysmorphic facies (OMIM:620494, 6/6)
- NUP133: Galloway-Mowat syndrome (ORPHA:2065, occasional)
- PTCH1: holoprosencephaly 7 (OMIM:610828, 1/4); Gorlin syndrome (ORPHA:377, occasional); basal cell nevus syndrome 1 (OMIM:109400)
- IFT140: short-rib thoracic dysplasia 9 with or without polydactyly (OMIM:266920, 1/1)
- FH: Fumaric aciduria (ORPHA:24, frequent); fumaric aciduria (OMIM:606812)
- TAC3: Normosmic congenital hypogonadotropic hypogonadism (ORPHA:432, occasional)
- TBC1D24: DOORS syndrome (ORPHA:79500, frequent); DOORS syndrome (OMIM:220500, 8/15)
- TCF12: Non-syndromic bicoronal craniosynostosis (ORPHA:35099, occasional)
- EZH2: Weaver syndrome (OMIM:277590, 2/3); Weaver syndrome (ORPHA:3447, very frequent)
- NAA80: auroneurodental syndrome (OMIM:620830, 2/2)
- BLTP1: Alkuraya-Kucinskas syndrome (OMIM:617822)
- GTF3C3: neurodevelopmental disorder with dysmorphic facies, brain anomalies, and seizures (OMIM:621201, 3/3)
- MUSK: Fetal akinesia deformation sequence (ORPHA:994, frequent); fetal akinesia deformation sequence 1 (OMIM:208150, 9/12)
- CCNK: intellectual developmental disorder with hypertelorism and distinctive facies (OMIM:618147, 4/4)
- RMRP: anauxetic dysplasia 1 (OMIM:607095)
- BRIP1: Fanconi anemia (ORPHA:84, occasional)
- PUM1: neurodevelopmental disorder with motor abnormalities, seizures, and facial dysmorphism (OMIM:620719, 4/4)
- SPTBN1 (spectrin beta, non-erythrocytic 1): developmental delay, impaired speech, and behavioral abnormalities (OMIM:619475, 3/29)
- DPYSL5: Ritscher-Schinzel syndrome 4 (OMIM:619435, 1/6); 3C syndrome (ORPHA:7, very frequent)
- LYN: autoinflammatory disease, systemic, with vasculitis (OMIM:620376, 1/1)
- CD79B: Autosomal non-syndromic agammaglobulinemia (ORPHA:33110, occasional)
- SMARCD1 (SWI/SNF related BAF chromatin remodeling complex subunit D1): Coffin-Siris syndrome 11 (OMIM:618779, 1/5)
- CHST14: Musculocontractural Ehlers-Danlos syndrome (ORPHA:2953, very frequent); Ehlers-Danlos syndrome, musculocontractural type 1 (OMIM:601776, 6/6)
- RPL5: Diamond-Blackfan anemia (ORPHA:124, very rare); Diamond-Blackfan anemia 6 (OMIM:612561)
- TMEM67: Meckel syndrome (ORPHA:564, frequent); COACH syndrome 1 (OMIM:216360)
- IFT43: short-rib thoracic dysplasia 18 with polydactyly (OMIM:617866, 1/2)
- CDH2: agenesis of corpus callosum, cardiac, ocular, and genital syndrome (OMIM:618929, 2/9)
- ZNF462 (zinc finger protein 462): Weiss-Kruszka Syndrome (ORPHA:502430, occasional)
- GTF2H5: Trichothiodystrophy (ORPHA:33364, occasional)
- KISS1: Normosmic congenital hypogonadotropic hypogonadism (ORPHA:432, occasional)
- NCDN: neurodevelopmental disorder with infantile epileptic spasms (OMIM:619373, 1/2)
- LEMD3 (LEM domain containing 3): 12q14 microdeletion syndrome (ORPHA:94063, very frequent)
- BRCA1: Fanconi anemia (ORPHA:84, occasional); Fanconi anemia, complementation group S (OMIM:617883)
- TGFB3: Loeys-Dietz syndrome (ORPHA:60030, frequent); Rienhoff syndrome (OMIM:615582, 16/45); Familial thoracic aortic aneurysm and aortic dissection (ORPHA:91387, occasional)
- HEPACAM: Macrocephaly-intellectual disability-autism syndrome (ORPHA:210548, very rare)
- TMEM53 (transmembrane protein 53): craniotubular dysplasia, Ikegawa type (OMIM:619727, 4/5)
- NOTCH3 (notch receptor 3): autosomal recessive cerebral arteriopathy with subcortical infarcts and leukoencephalopathy 1 (OMIM:621295, 2/16); lateral meningocele syndrome (OMIM:130720, 4/6); Lateral meningocele syndrome (ORPHA:2789, occasional)
- MYH11: Familial thoracic aortic aneurysm and aortic dissection (ORPHA:91387, occasional)
- RB1: Monosomy 13q14 syndrome (ORPHA:1587, very frequent)
- AP1G1 (adaptor related protein complex 1 subunit gamma 1): Usmani-Riazuddin syndrome, autosomal recessive (OMIM:619548, 1/3)
- VPS35L: 3C syndrome (ORPHA:7, very frequent); Ritscher-Schinzel syndrome 3 (OMIM:619135, 1/1)
- ADA2: Diamond-Blackfan anemia (ORPHA:124, very rare)
- PYCR1 (pyrroline-5-carboxylate reductase 1): autosomal recessive cutis laxa type 2B (OMIM:612940, 2/3); PYCR1-related de Barsy syndrome (OMIM:614438, 1/1)
- MSL2: Karayol-Borroto-Haghshenas neurodevelopmental syndrome (OMIM:620985, 1/1)
- CHST3: spondyloepiphyseal dysplasia with congenital joint dislocations (OMIM:143095); CHST3-related skeletal dysplasia (ORPHA:263463, very frequent); Larsen-like syndrome, B3GAT3 type (OMIM:245600)
- KNL1: microcephaly 4, primary, autosomal recessive (OMIM:604321)
- TGFBR2: Loeys-Dietz syndrome 2 (OMIM:610168, 16/17); Loeys-Dietz syndrome (ORPHA:60030, frequent); Familial thoracic aortic aneurysm and aortic dissection (ORPHA:91387, occasional)
- NFASC: neurodevelopmental disorder with central and peripheral motor dysfunction (OMIM:618356, 1/1)
- HNRNPU (heterogeneous nuclear ribonucleoprotein U): 1q44 microdeletion syndrome (ORPHA:238769, frequent)
- PGAP2: Hyperphosphatasia-intellectual disability syndrome (ORPHA:247262, very frequent); hyperphosphatasia with impaired intellectual development syndrome 3 (OMIM:614207, 1/2)
- SLC45A1: intellectual developmental disorder with neuropsychiatric features (OMIM:617532)
- UBR5: neurodevelopmental disorder with speech delay and behavioral abnormalities (OMIM:621372, 2/2)
- MAU2: Cornelia de Lange syndrome 7 (OMIM:621570, 2/17)
- PTPN11: Noonan syndrome with multiple lentigines (ORPHA:500, very frequent); Noonan syndrome (ORPHA:648, very frequent); LEOPARD syndrome 1 (OMIM:151100, 9/9); 1 more
- RNU4-2: neurodevelopmental disorder with hypotonia, brain anomalies, distinctive facies, and absent language (OMIM:620851, 1/49)
- MRAS: Noonan syndrome 11 (OMIM:618499, 1/1); Noonan syndrome (ORPHA:648, very frequent)
- FRA10AC1: neurodevelopmental disorder with growth retardation, dysmorphic facies, and corpus callosum abnormalities (OMIM:620113, 1/5)
- FGF3: Deafness with labyrinthine aplasia, microtia, and microdontia (ORPHA:90024, occasional)
- TXNDC15: meckel syndrome 14 (OMIM:619879, 3/5); Meckel syndrome (ORPHA:564, frequent)
- MAN2B2: Congenital disorder of glycosylation, type 1EE (OMIM:621140, 1/1)
- NONO: Macrocephaly-intellectual disability-left ventricular non compaction syndrome (ORPHA:466791, occasional)
- AVP: neurohypophyseal diabetes insipidus (OMIM:125700)
- NUP107: Galloway-Mowat syndrome (ORPHA:2065, occasional)
- KCNJ2: Andersen-Tawil syndrome (OMIM:170390, 2/2); Andersen-Tawil syndrome (ORPHA:37553, occasional)
- FIBP: tall stature-intellectual disability-renal anomalies syndrome (OMIM:617107); Tall stature-intellectual disability-renal anomalies syndrome (ORPHA:500095, occasional)
- BMPR1A: Juvenile polyposis of infancy (ORPHA:79076, frequent)
- TGFBR1 (transforming growth factor beta receptor 1): Loeys-Dietz syndrome 1 (OMIM:609192, 31/37); Loeys-Dietz syndrome (ORPHA:60030, frequent); Familial thoracic aortic aneurysm and aortic dissection (ORPHA:91387, occasional)
- DPYD: Dihydropyrimidine dehydrogenase deficiency (ORPHA:1675, occasional)
- DHX9: intellectual developmental disorder, autosomal dominant 75 (OMIM:620988, 1/1)
- NFIX: Marshall-Smith syndrome (ORPHA:561, frequent)
- SH2B1: Proximal 16p11.2 microdeletion syndrome (ORPHA:261197, occasional)
- CLCN6: neuronal ceroid lipofuscinosis 15 (OMIM:619173, 1/3)
- CTU2: microcephaly, facial dysmorphism, renal agenesis, and ambiguous genitalia syndrome (OMIM:618142)
- RELN: Lissencephaly syndrome, Norman-Roberts type (ORPHA:89844, very frequent)
- KAT6B: Genitopatellar syndrome (ORPHA:85201, frequent)
- TMEM138: Joubert syndrome 16 (OMIM:614465, 1/12)
- FGF17: Normosmic congenital hypogonadotropic hypogonadism (ORPHA:432, occasional)
- CSNK2A1: Okur-Chung neurodevelopmental syndrome (OMIM:617062, 1/5)
- FLI1: Jacobsen syndrome (ORPHA:2308, frequent)
- TBX1 (T-box transcription factor 1): 22q11.2 deletion syndrome (ORPHA:567, occasional); conotruncal heart malformations (OMIM:217095, occasional); 22q11.2 duplication syndrome (ORPHA:1727, frequent); 1 more
- LMNB1: microcephaly 26, primary, autosomal dominant (OMIM:619179, 1/6)
- SH3PXD2B (SH3 and PX domains 2B): Frank-Ter Haar syndrome (ORPHA:137834, very frequent); Frank-Ter Haar syndrome (OMIM:249420, 16/16)
- TLK2: intellectual developmental disorder, autosomal dominant 57 (OMIM:618050, 1/2)
- TPRKB: Galloway-Mowat syndrome (ORPHA:2065, occasional); Galloway-Mowat syndrome 5 (OMIM:617731, 1/1)
- PIGW: Hyperphosphatasia-intellectual disability syndrome (ORPHA:247262, very frequent)
- CASK: syndromic X-linked intellectual disability Najm type (OMIM:300749, 1/5); X-linked intellectual disability, Najm type (ORPHA:163937, frequent); FG syndrome 4 (OMIM:300422)
- DDR2: spondyloepimetaphyseal dysplasia-short limb-abnormal calcification syndrome (OMIM:271665, 19/22)
- ANKRD11: KBG syndrome (OMIM:148050, 6/7); KBG syndrome (ORPHA:2332, frequent)
- CHASERR: neurodevelopmental disorder with dysmorphic facies, absent speech and ambulation, and brain abnormalities (OMIM:621012, 2/2)
- SLC39A13: Ehlers-Danlos syndrome, spondylodysplastic type, 3 (OMIM:612350, 1/1)
- PRORP: combined oxidative phosphorylation deficiency 54 (OMIM:619737, 1/8)
- FANCE: Fanconi anemia (ORPHA:84, occasional)
- KISS1R: Normosmic congenital hypogonadotropic hypogonadism (ORPHA:432, occasional)
- CPLX1: Wolf-Hirschhorn syndrome (OMIM:194190, frequent); Wolf-Hirschhorn syndrome (ORPHA:280, very frequent); developmental and epileptic encephalopathy, 63 (OMIM:617976, 2/3)
- WASHC5 (WASH complex subunit 5): 3C syndrome (ORPHA:7, very frequent); Ritscher-Schinzel syndrome 1 (OMIM:220210)
- PITX2: Axenfeld-Rieger syndrome (ORPHA:782, occasional)
- CIT: microcephaly 17, primary, autosomal recessive (OMIM:617090)
- KDM1A: Palatal anomalies-widely spaced teeth-facial dysmorphism-developmental delay syndrome (ORPHA:477993, occasional)
- SOS1 (SOS Ras/Rac guanine nucleotide exchange factor 1): Noonan syndrome 4 (OMIM:610733, 1/1); Noonan syndrome (ORPHA:648, very frequent)
- CD79A: Autosomal non-syndromic agammaglobulinemia (ORPHA:33110, occasional)
- DSE: Musculocontractural Ehlers-Danlos syndrome (ORPHA:2953, very frequent); Ehlers-Danlos syndrome, musculocontractural type 2 (OMIM:615539)
- BRD4 (bromodomain containing 4): Cornelia de Lange syndrome 6 (OMIM:620568, 1/1)
- KCNN3: Zimmermann-Laband syndrome (ORPHA:3473, occasional)
- SPRY4: Normosmic congenital hypogonadotropic hypogonadism (ORPHA:432, occasional)
- FRAS1: Fraser syndrome 1 (OMIM:219000); Fraser syndrome (ORPHA:2052, frequent)
- PROK2: Normosmic congenital hypogonadotropic hypogonadism (ORPHA:432, occasional)
- MED12: FG syndrome type 1 (ORPHA:93932, frequent); FG syndrome 1 (OMIM:305450, 4/6); blepharophimosis - intellectual disability syndrome, MKB type (OMIM:300895, 3/5)
- BICRA: Coffin-Siris syndrome 12 (OMIM:619325, 2/12)
- B3GLCT: Peters plus syndrome (OMIM:261540, 37/49); Peters plus syndrome (ORPHA:709, frequent)
- TBL1XR1: Pierpont syndrome (OMIM:602342); Pierpont syndrome (ORPHA:487825, frequent)
- UFC1: neurodevelopmental disorder with spasticity and poor growth (OMIM:618076, 1/8)
- WDR83OS: neurodevelopmental disorder with variable familial hypercholanemia (OMIM:621016, 4/14)
- SKI: Shprintzen-Goldberg syndrome (ORPHA:2462, very frequent); Shprintzen-Goldberg syndrome (OMIM:182212, 28/37)
- NALCN: Freeman-Sheldon syndrome (ORPHA:2053, very frequent); Congenital limbs-face contractures-hypotonia-developmental delay syndrome (ORPHA:562528, very rare)
- B9D1: Meckel syndrome (ORPHA:564, frequent)
- RRAGC: Long-Olsen-Distelmaier syndrome (OMIM:620609, 1/4)
- LMBR1: Laurin-Sandrow syndrome (ORPHA:2378, occasional)
- RPGRIP1L (RPGRIP1 like): Meckel syndrome (ORPHA:564, frequent)
- MYOD1: Fetal akinesia deformation sequence (ORPHA:994, frequent)
- TRIM37: mulibrey nanism (OMIM:253250)
- SIX2: SIX2-related frontonasal dysplasia (ORPHA:488437, frequent)
- RPL8: Diamond-Blackfan anemia (ORPHA:124, very rare)
- SOX9: Campomelic dysplasia (ORPHA:140, frequent); campomelic dysplasia (OMIM:114290, 4/5)
- IL1RAPL1: intellectual developmental disorder, X-linked 21 (OMIM:300143)
- PPP1R21: neurodevelopmental disorder with hypotonia, facial dysmorphism, and brain abnormalities (OMIM:619383, 3/9)
- RRAS (RAS related): Noonan syndrome (ORPHA:648, very frequent)
- TWIST2: Barber-Say syndrome (ORPHA:1231, very frequent); Barber-Say syndrome (OMIM:209885, 4/12); ablepharon macrostomia syndrome (OMIM:200110, 12/20)
- ABCD4: methylmalonic acidemia with homocystinuria, type cblJ (OMIM:614857, 1/2)
- PDZD8: intellectual developmental disorder with autism and dysmorphic facies (OMIM:620021, 4/4)
- NF1: 17q11 microdeletion syndrome (ORPHA:97685, very rare); Neurofibromatosis type 1 due to NF1 mutation or intragenic deletion (ORPHA:363700, very frequent); Watson syndrome (OMIM:193520, 2/3); 3 more
- KCNH1 (potassium voltage-gated channel subfamily H member 1): Zimmermann-Laband syndrome (ORPHA:3473, occasional); Temple-Baraitser syndrome (OMIM:611816, 5/6); Temple-Baraitser syndrome (ORPHA:420561, frequent)
- FREM1: Oculotrichoanal syndrome (ORPHA:2717, very frequent); oculotrichoanal syndrome (OMIM:248450, 4/10); trigonocephaly 2 (OMIM:614485, occasional)
- ODC1: neurodevelopmental disorder with alopecia and brain abnormalities (OMIM:619075, 4/4); Global developmental delay-alopecia-macrocephaly-facial dysmorphism-structural brain anomalies syndrome (ORPHA:544488, frequent)
- DNMT3B: immunodeficiency-centromeric instability-facial anomalies syndrome 1 (OMIM:242860); ICF syndrome (ORPHA:2268, occasional)
- SMAD2: Loeys-Dietz syndrome 6 (OMIM:619656, 4/14); Loeys-Dietz syndrome (ORPHA:60030, frequent); Familial thoracic aortic aneurysm and aortic dissection (ORPHA:91387, occasional)
- ALG13: ALG13-CDG (ORPHA:324422, occasional); developmental and epileptic encephalopathy, 36 (OMIM:300884, 1/1)
- WHCR (Wolf-Hirschhorn syndrome): Wolf-Hirschhorn syndrome (OMIM:194190, frequent)
- THRA: congenital nongoitrous hypothyroidism 6 (OMIM:614450)
- SMO: Curry-Jones syndrome (ORPHA:1553, very frequent)
- MMP2: multicentric osteolysis, nodulosis, and arthropathy (OMIM:259600)
- COL11A2: Fibrochondrogenesis (ORPHA:2021, occasional)
- MAF: Aymé-Gripp syndrome (ORPHA:1272, frequent); Ayme-Gripp syndrome (OMIM:601088, 9/15)
- ALX3: Frontorhiny (ORPHA:391474, frequent); frontorhiny (OMIM:136760)
- SMAD3: Aneurysm-osteoarthritis syndrome (ORPHA:284984, frequent); aneurysm-osteoarthritis syndrome (OMIM:613795, 36/130); Loeys-Dietz syndrome (ORPHA:60030, frequent); 1 more
- MFAP5: Familial thoracic aortic aneurysm and aortic dissection (ORPHA:91387, occasional)
- ADAMTS3: hennekam lymphangiectasia-lymphedema syndrome 3 (OMIM:618154, 2/2); Hennekam syndrome (ORPHA:2136, very frequent)
- AHDC1: AHDC1-related intellectual disability-obstructive sleep apnea-mild dysmorphism syndrome (ORPHA:412069, occasional); AHDC1-related intellectual disability - obstructive sleep apnea - mild dysmorphism syndrome (OMIM:615829, 14/35)
- GALNT2: congenital disorder of glycosylation, type iit (OMIM:618885)
- HS2ST1: neurofacioskeletal syndrome with or without renal agenesis (OMIM:619194, 1/4)
- ZNF526: Dentici-Novelli neurodevelopmental syndrome (OMIM:619877, 1/5)
- PIGO: Hyperphosphatasia-intellectual disability syndrome (ORPHA:247262, very frequent); hyperphosphatasia with impaired intellectual development syndrome 2 (OMIM:614749, 3/3)
- RBL2: Brunet-Wagner neurodevelopmental syndrome (OMIM:619690, 1/2)
- FGFRL1: Wolf-Hirschhorn syndrome (OMIM:194190, frequent)
- WARS2: WARS2-related combined oxidative phosphorylation defect (ORPHA:572798, occasional)
- HSD17B4: d-bifunctional protein deficiency (OMIM:261515, 52/77)
- MEF2C: neurodevelopmental disorder with hypotonia, stereotypic hand movements, and impaired language (OMIM:613443)
- MAT2A: Familial thoracic aortic aneurysm and aortic dissection (ORPHA:91387, occasional)
- MAN2C1: congenital disorder of deglycosylation 2 (OMIM:619775, 1/5)
- VSX1: craniofacial anomalies and anterior segment dysgenesis syndrome (OMIM:614195, 2/3)
- CILK1: Cranioectodermal dysplasia 6 (OMIM:621337, 3/5)
- FAR1: fatty acyl-CoA reductase 1 deficiency (OMIM:616154, 1/3); Fatty acyl-CoA reductase 1 deficiency (ORPHA:438178, occasional)
- HPDL (4-hydroxyphenylpyruvate dioxygenase like): neurodevelopmental disorder with progressive spasticity and brain white matter abnormalities (OMIM:619026, 1/12)
- FBXO22: Tayoun-Maawali syndrome (OMIM:621184, 7/14)
- PTPMT1: neurodevelopmental disorder with ataxia and brain abnormalities (OMIM:621199, 1/6)
- TRAPPC9: Intellectual disability-obesity-brain malformations-facial dysmorphism syndrome (ORPHA:352530, very frequent); intellectual developmental disorder, autosomal recessive 13 (OMIM:613192, 1/3)
- H4C9: Tessadori-Van Haaften neurodevelopmental syndrome 4 (OMIM:619951, 2/3)
- POLR3A: Wiedemann-Rautenstrauch syndrome (OMIM:264090, 1/3); Wiedemann-Rautenstrauch syndrome (ORPHA:3455, very frequent)
- THSD1: lymphatic malformation 13 (OMIM:620244, 3/6)
- ASNS: congenital microcephaly - severe encephalopathy - progressive cerebral atrophy syndrome (OMIM:615574, 1/2)
- CARS1: Trichothiodystrophy (ORPHA:33364, occasional)
- CBL: Noonan syndrome (ORPHA:648, very frequent); CBL-related disorder (OMIM:613563, 2/3)
- RPL11: Diamond-Blackfan anemia (ORPHA:124, very rare)
- KATNIP: Joubert syndrome 26 (OMIM:616784)
- INPP4A: neurodevelopmental disorder with growth impairment, quadriparesis, and poor or absent speech (OMIM:621354, 3/3)
- PPP2R5C: Houge-Janssens syndrome 4 (OMIM:621185, 3/24)
- UBE2A: X-linked intellectual disability, Nascimento type (ORPHA:163956, frequent); intellectual developmental disorder, X-linked, syndromic, Nascimento type (OMIM:300860, 1/8)
- SPRED2: Noonan syndrome 14 (OMIM:619745, 3/4); Noonan syndrome (ORPHA:648, very frequent)
- TAF1: intellectual developmental disorder, X-linked, syndromic 33 (OMIM:300966, 4/11)
- RPS27: Diamond-Blackfan anemia (ORPHA:124, very rare)
- CDH1: Blepharo-cheilo-odontic syndrome (ORPHA:1997, frequent); blepharocheilodontic syndrome 1 (OMIM:119580, 8/8)
- TBX4: 17q23.1q23.2 microdeletion syndrome (ORPHA:261279, occasional)
- PTDSS1: Lenz-Majewski hyperostotic dwarfism (OMIM:151050, 5/5); Lenz-Majewski hyperostotic dysplasia (ORPHA:2658, very frequent)
- PRDM13: pontocerebellar hypoplasia, IIA 17 (OMIM:619909, 1/8)
- MAP3K7: Frontometaphyseal dysplasia (ORPHA:1826, very frequent); cardiospondylocarpofacial syndrome (OMIM:157800, 5/6); frontometaphyseal dysplasia 2 (OMIM:617137, 18/18)
- THUMPD1: neurodevelopmental disorder with speech delay and variable ocular anomalies (OMIM:619989)
- BBS2: Bardet-Biedl syndrome (ORPHA:110, occasional)
- MED13L: cardiac anomalies - developmental delay - facial dysmorphism syndrome (OMIM:616789); Developmental delay-facial dysmorphism syndrome due to MED13L deficiency (ORPHA:369891, occasional)
- GATAD2B: severe intellectual disability-poor language-strabismus-grimacing face-long fingers syndrome (OMIM:615074); Severe intellectual disability-poor language-strabismus-grimacing face-long fingers syndrome (ORPHA:363686, occasional)
- PHGDH: Neu-Laxova syndrome 1 (OMIM:256520)
- TACR3: Normosmic congenital hypogonadotropic hypogonadism (ORPHA:432, occasional)
- TNFRSF11A (TNF receptor superfamily member 11a): Dysosteosclerosis (ORPHA:1782, very frequent)
- NSUN2: intellectual developmental disorder, autosomal recessive 5 (OMIM:611091, occasional)
- JKAMP: neurodevelopmental disorder with seizures and impaired intellectual and language development (OMIM:621533, 2/2)
- AKT3: Megalencephaly-polymicrogyria-postaxial polydactyly-hydrocephalus syndrome (ORPHA:83473, frequent)
- CPLANE1: orofaciodigital syndrome type 6 (OMIM:277170); Orofaciodigital syndrome type 6 (ORPHA:2754, frequent)
- RAB23: Carpenter syndrome (ORPHA:65759, very frequent)
- ZNF699: DEGCAGS syndrome (OMIM:619488, 1/13)
- UFD1 (ubiquitin recognition factor in ER associated degradation 1): 22q11.2 deletion syndrome (ORPHA:567, occasional)
- HIRA: 22q11.2 deletion syndrome (ORPHA:567, occasional)
- ANKH: Craniometaphyseal dysplasia (ORPHA:1522, very frequent); craniometaphyseal dysplasia, autosomal dominant (OMIM:123000, 4/4)
- ZIC2: holoprosencephaly 5 (OMIM:609637)
- PIGL: Hyperphosphatasia-intellectual disability syndrome (ORPHA:247262, very frequent); CHIME syndrome (ORPHA:3474, very frequent); CHIME syndrome (OMIM:280000, 8/9)
- EP300: Rubinstein-Taybi syndrome due to EP300 haploinsufficiency (ORPHA:353284, very frequent); Rubinstein-Taybi syndrome due to CREBBP mutations (OMIM:180849, 1/1)
- CLCN7: hypopigmentation, organomegaly, and delayed myelination and development (OMIM:618541, 1/2)
- FAM20C: lethal osteosclerotic bone dysplasia (OMIM:259775)
- RPGRIP1: Meckel syndrome (ORPHA:564, frequent)
- TMEM94 (transmembrane protein 94): intellectual developmental disorder with cardiac defects and dysmorphic facies (OMIM:618316)
- SETD2: Rabin-Pappas syndrome (OMIM:620155, 12/12)
- FGFR3: Muenke syndrome (ORPHA:53271, frequent); Saethre-Chotzen syndrome (ORPHA:794, frequent); Crouzon syndrome-acanthosis nigricans syndrome (ORPHA:93262, frequent); 3 more
- SPEN (spen family transcriptional repressor): Radio-Tartaglia syndrome (OMIM:619312, 4/32)
- CCBE1: Hennekam syndrome (ORPHA:2136, very frequent); Hennekam lymphangiectasia-lymphedema syndrome 1 (OMIM:235510, 7/7)
- MARS2: combined oxidative phosphorylation defect type 25 (OMIM:616430, 1/2)
- RIPK4: CHAND syndrome (ORPHA:1401, frequent); Bartsocas-Papas syndrome 1 (OMIM:263650, 1/1)
- JAG1: Alagille syndrome due to a JAG1 point mutation (OMIM:118450, 1/1)
- KCNMA1: Liang-Wang syndrome (OMIM:618729, 4/5)
- CENPF: Stromme syndrome (OMIM:243605)
- RPS19: Diamond-Blackfan anemia (ORPHA:124, very rare); Diamond-Blackfan anemia 1 (OMIM:105650, 2/15)
- ALPK3: cardiomyopathy, familial hypertrophic 27 (OMIM:618052, 5/16)
- RUSC2: intellectual developmental disorder, autosomal recessive 61 (OMIM:617773, 1/3)
- WDR73: Galloway-Mowat syndrome (ORPHA:2065, occasional); Galloway-Mowat syndrome 1 (OMIM:251300)
- TCOF1 (treacle ribosome biogenesis factor 1): Treacher-Collins syndrome (ORPHA:861, occasional)
- CACNA1G: spinocerebellar ataxia 42, early-onset, severe, with neurodevelopmental deficits (OMIM:618087, 1/4)
- SEMA3E: CHARGE syndrome (ORPHA:138, occasional)
- ZSWIM6: acromelic frontonasal dysostosis (OMIM:603671, 9/9); Acromelic frontonasal dysplasia (ORPHA:1827, very frequent)
